Organism: Canis lupus familiaris
Source: Gene Ontology annotations
Aspect: molecular function
Evidence codes: IEA electronic annotation

Genes annotated directly: enables, IEA (14):
AP3M1 SLC30A3 BLOC1S4 AP3B2 SYTL4 HPS6 AP3M2 AP3B1 HSP90AA1 AP3S1 AP3S2 BLOC1S3 AANAT RAB32

GO term: AP-3 adaptor complex binding
Binding to an AP-3 adaptor complex. The AP-3 adaptor complex is a heterotetrameric AP-type membrane coat adaptor complex that consists of beta3, delta, mu3 and sigma3 subunits and is found associated with endosomal membranes. In at least humans, the AP-3 complex can be heterogeneric due to the existence of multiple subunit isoforms encoded by different genes (beta3A and beta3B, mu3A and mu3B, and sigma3A and sigma3B).
Identifier: GO:0035651
Parent terms: is a protein-containing complex binding
